Gene list: GRID2IP
Species: Homo sapiens
Database: Harmonizome dataset Pathway Commons Protein-Protein Interactions
Description: glutamate receptor, ionotropic, delta 2 (Grid2) interacting protein. Glutamate receptor delta-2 (GRID2; MIM 602368) is predominantly expressed at parallel fiber-Purkinje cell postsynapses and plays crucial roles in synaptogenesis and synaptic plasticity. GRID2IP1 interacts with GRID2 and may control GRID2 signaling in Purkinje cells (Matsuda et al., 2006 [PubMed 16835239]).[supplied by OMIM, Mar 2008] (NCBI Entrez Gene Database, 392862)
Link: http://www.ncbi.nlm.nih.gov/gene/392862
Set type: interacting protein
Association: protein-protein associations from low-throughput or high-throughput protein-protein interaction data
Measurement: association by data aggregation

Genes (2):
- GRID2 (glutamate ionotropic receptor delta type subunit 2)
- BAIAP2L1 (BAR/IMD domain containing adaptor protein 2 like 1)
